RBBP9
Homo sapiens, miEAA, miRTarBase mature

microRNAs (26):
- hsa-miR-1277-5p
- hsa-miR-511-3p
- hsa-miR-3622b-5p
- hsa-miR-24-3p
- hsa-miR-4733-5p
- hsa-miR-124-3p
- hsa-miR-4253
- hsa-miR-223-5p
- hsa-miR-6781-5p
- hsa-miR-567
- hsa-miR-574-5p
- hsa-miR-33a-5p
- hsa-miR-4284
- hsa-miR-6862-5p
- hsa-miR-297
- hsa-miR-33b-5p
- hsa-miR-6867-5p
- hsa-miR-190a-3p
- hsa-miR-6847-3p
- hsa-miR-3680-3p
- hsa-miR-218-5p
- hsa-miR-214-5p
- hsa-miR-6811-3p
- hsa-miR-1228-5p
- hsa-miR-5011-5p
- hsa-miR-6514-3p
